# protein binding (part 4 of 15)

Organism: Arabidopsis thaliana
Source: Gene Ontology annotations
Aspect: molecular function
Further genes annotated only to more specific terms: 1285
Evidence codes: IDA direct assay; IPI physical interaction

Binding to a protein.

Genes annotated directly, continued:
- IAA14: enables, IPI with ARF19, NPH4 PMID:16236149; IPI with NPH4 PMID:16236149; IPI with MP PMID:16236149; IPI with ARF19 PMID:16236149; 35 more
- AGL17: enables, IPI with AGL21 PMID:15805477; IPI with AGL21 PMID:28650476
- AT1G52380: enables, IPI with RAE1 PMID:21189294
- AT5G01850: enables, IPI with MEK1 PMID:39488828
- PAS1 (FKBP-type peptidyl-prolyl cis-trans isomerase family protein): enables, IPI with NAC089 (occurs in cytoplasm) PMID:16803883
- MPK4: enables, IPI with MEK1 PMID:15225555; IPI with MKK2 PMID:15225555; IPI with WRKY25 PMID:15990873; IPI with MKS1 PMID:15990873; 20 more
- SAR1: enables, IPI with RAE1 PMID:21189294; IPI with HOS1 PMID:32685922
- AT1G17200: enables, IPI with HSC70-1 PMID:19617588
- ZFP7: enables, IPI with PTF1 PMID:21798944; IPI with PTF1 PMID:28650476
- AT2G14910: enables, IPI with CLPC1 PMID:35065075
- AT5G35580: enables, IPI with RBOHD PMID:26432875
- PAL3 (phenyl alanine ammonia-lyase 3): enables, IPI with AT1G15670 PMID:24363316; IPI with AT1G80440 PMID:24363316; IPI with AT3G59940 PMID:24363316
- AT3G62820: enables, IPI with PME31 PMID:36879425
- GAMMA-ADAPTIN 1: enables, IPI with AT5G11710 PMID:16905657
- ZWI: enables, IPI with CAM6 PMID:10531384; IPI with CAM5 PMID:10531384; IPI with KIPK PMID:10788494; IPI with AT2G46600 PMID:14688294; 4 more
- SEC5A: enables, IPI with EXO70H1 PMID:21199889; IPI with EXO70B2 PMID:21199889; IPI with EXO70B1 PMID:23944713; IPI with AT1G18740 PMID:35249253
- AT5G65490: enables, IPI with UniProtKB:Q0Q0I7 PMID:18833289
- BIM2: enables, IPI with AT3G18960 PMID:28650476; IPI with BIM3 PMID:28650476; IPI with BIM1 PMID:28650476; IPI with AT3G18960 PMID:32612234; 2 more
- PGR5: enables, IPI with PGR5-LIKE A PMID:23290914
- AT2G32210: enables, IPI with WIH1 PMID:29272523; IPI with AT2G33520 PMID:29272523; IPI with AT5G04080 PMID:29272523; IPI with AT4G33660 PMID:29272523; 1 more
- MYB15 (myb domain protein 15): enables, IPI with ICE1 PMID:17015446; IPI with IAA16 PMID:32612234; IPI with IAA19 PMID:32612234; IPI with IAA20 PMID:32612234; 3 more
- MYB41: enables, IPI with MPK6 PMID:22575450; IPI with MPK6 PMID:32612234
- PP2AA2: enables, IPI with AT1G13460 PMID:25489022; IPI with OST1 PMID:26175513; IPI with SIC PMID:26888284; IPI with KAI2 PMID:32612234
- WTF9: enables, IPI with ccmFC PMID:30289547
- OASA1: enables, IPI with GRF2 PMID:19452453; IPI with SULTR1;2 PMID:20529854; IPI with TOC132 PMID:24736607
- AP1: enables, IPI with AGL20 PMID:11439126; IPI with AGL24 PMID:11439126; IPI with SVP PMID:11439126; IPI with SEP3 PMID:15604664; 23 more
- TOC33: enables, IPI with PORA PMID:15773849; IPI with CPK4 PMID:19130088; IPI with CDPK2 PMID:19130088; IPI with DAL1 PMID:23118188; 1 more
- TOM20-4: enables, IPI with UniProtKB:O80413 PMID:17981999; IPI with UniProtKB:Q07185 PMID:17981999; IPI with UniProtKB:Q7DM06 PMID:17981999; IPI with UniProtKB:Q9LHE5 PMID:17981999; 1 more
- APC8: enables, IPI with APC2 PMID:14508008; IPI with AT1G06590 PMID:20706207; IPI with APC6 PMID:20706207; IPI with AT2G05830 PMID:20706207; 7 more
- AT3G16560: enables, IPI with BRX PMID:32612234
- AGL52: enables, IPI with AT5G49420 PMID:15805477; IPI with AT5G49420 PMID:28650476
- AT5G45580: enables, IPI with AT5G66770 PMID:28650476; IPI with AT3G50650 PMID:28650476
- MYB12: enables, IPI with AT5G66980 PMID:28650476
- ATMYC1: enables, IPI with PAP1 PMID:15361138; IPI with MYB90 PMID:15361138; IPI with MYB66 PMID:22334670; IPI with TTG1 PMID:22334670
- MSH6: enables, IPI with MSH2 PMID:10852942
- CIPK7: enables, IPI with CBL1 PMID:11230129; IPI with CBL1 PMID:11402167; IPI with CBL1 PMID:14730064
- AT3G07300: enables, IPI with TIFY8 PMID:32612234
- AT1G23780: enables, IPI with SK4 PMID:23166809; IPI with SKP1 PMID:23166809; IPI with AT5G42190 PMID:23166809
- AGL61 (AGAMOUS-like 61): enables, IPI with AGL80 PMID:18599653; IPI with AGL80 PMID:18713950
- CIPK21 (CBL-interacting protein kinase 21): enables, IPI with CBL3, CBL2 PMID:26198257
- AT2G35260: enables, IPI with HEMA1, GUN4, CHLM PMID:32198392
- ROPGEF1: enables, IPI with FER PMID:20876100; IPI with RAC10 PMID:22500990; IPI with RAC10 PMID:22908257; IPI with ABI1 PMID:27192441; 3 more
- FLR1: enables, IPI with AG PMID:11689012
- SWEET2: enables, IPI with SWEET17 PMID:24027245
- JMJD5: enables, IPI with AT2G03500 PMID:25132385; IPI with NPH4 PMID:29923261; IPI with ATXR2 PMID:29923261; IPI with ARF19 PMID:29923261
- AT3G12620 (Protein phosphatase 2C family protein): enables, IPI with BIK1 PMID:27494702
- AT3G20800: enables, IPI with AT1G02080 PMID:31093672
- MYB90 (myb domain protein 90): enables, IPI with EGL3 PMID:12917293; IPI with GL3 PMID:12917293; IPI with ATMYC1 PMID:15361138; IPI with EGL3 PMID:15361138; 2 more
- AT2G40360: enables, IPI with AT5G15550 PMID:23909681; IPI with AT5G14520 PMID:23909681
- AT3G22160: enables, IPI with AT5G10650 PMID:30573672
- GLB3: enables, IPI with RGLG3 PMID:27497447; IPI with RGLG4 PMID:27497447
- AT2G45250: enables, IPI with ATE2F2, E2F3, RBR1, DPA PMID:34583930
- AT3G28710: enables, IPI with TIFY8 PMID:32612234; IPI with MYB66 PMID:32612234
- ATMPK13: enables, IPI with MKK2 PMID:19513235
- PCAP1: enables, IPI with UniProtKB:P0CK11 PMID:22511869
- WIH1: enables, IPI with AT1G05340, CDT1, AT1G56060, AT2G32190 PMID:29272523; IPI with CDT1, AT1G56060, AT2G32190, AT2G32200 PMID:29272523; IPI with WIH1 PMID:29272523; IPI with AT1G56060 PMID:29272523; 9 more
- AT2G33510: enables, IPI with HDG1 PMID:21954461; IPI with FBH1 PMID:26745719; IPI with FBH3 PMID:26745719
- NIA2: enables, IPI with AS1 PMID:32612234; IPI with BRX PMID:32612234; IPI with BUD2 PMID:32612234; IPI with TIFY8 PMID:32612234; 1 more
- AT3G59210: enables, IPI with SK4 PMID:23166809; IPI with SK3 PMID:23166809
- AT5G38690: enables, IPI with CHR11, CHR17 PMID:32358072
- GG1: enables, IPI with AGB1 (occurs in nuclear membrane) PMID:11121078; IPI with UniProtKB:P93397 PMID:11121078; IPI with UniProtKB:P93397 PMID:11513956; IPI with AGB1 (occurs in nuclear membrane) PMID:18326491; 6 more
- AT3G53730: enables, IPI with VIM1 PMID:17242155; IPI with MBD9 PMID:19419532; IPI with ESC PMID:24218605
- AT5G58300: enables, IPI with AT1G49100 PMID:29320478; IPI with BRL1 PMID:29320478
- MPK6: enables, IPI with MKK2 PMID:15225555; IPI with ERF104 PMID:19416906; IPI with MKK4 PMID:19513235; IPI with MKK5 PMID:19513235; 26 more
- AT1G76380: enables, IPI with SWI3C, CHC1 PMID:34327319
- KINESIN-13A: enables, IPI with RIP3 PMID:24280391
- IOS1: enables, IPI with CERK1 PMID:27317676; IPI with EFR PMID:27317676; IPI with BAK1 PMID:27317676; IPI with FLS2 PMID:27317676; 15 more
- PP2A-1: enables, IPI with EER4 PMID:17526916; IPI with TAP46 PMID:24357600; IPI with OST1 PMID:26175513
- PHIP1 (phragmoplastin interacting protein 1): enables, IPI with RAN2 PMID:18621982; IPI with ROP1 PMID:18621982
- SUVR2: enables, IPI with SUVR1 PMID:25420628; IPI with AT1G50410 PMID:25420628; IPI with AT3G20010 PMID:25420628; IPI with ETL1 PMID:25420628
- FPF1: enables, IPI with HSL1 PMID:32612234
- SRO5: enables, IPI with MYB73 PMID:32612234; IPI with COS1 PMID:32612234; IPI with IAA12 PMID:32612234; IPI with MYB29 PMID:32612234
- CBL2: enables, IPI with CIPK1 PMID:10590166; IPI with SIP4 PMID:11230129; IPI with CIPK13 PMID:11230129; IPI with SIP3 PMID:11230129; 15 more
- CML38: enables, IPI with PEN3 PMID:26315018; IPI with CDC48, SGS3 PMID:34567037
- SRS4: enables, IPI with STY2 PMID:28650476; IPI with BBX26 PMID:28650476; IPI with TCP4 PMID:28650476; IPI with LRP1 PMID:28650476; 3 more
- MINE1: enables, IPI with MIND PMID:16014621; IPI with MIND (occurs in chloroplast) PMID:16014621; IPI with MIND (occurs in chloroplast) PMID:16146521; IPI with ARC3 PMID:17304239
- AT3G47580: enables, IPI with MRLK PMID:29320478
- AT5G41920: enables, IPI with TIFY8 PMID:28650476; IPI with PLA2A PMID:32612234; IPI with SEP4 PMID:32612234; IPI with HSL1 PMID:32612234; 5 more
- CIPK16: enables, IPI with CBL9 PMID:14730064; IPI with CBL9 PMID:17898163; IPI with MYB70 PMID:32612234; IPI with MYB73 PMID:32612234; 3 more
- FASS: enables, IPI with RCN1 PMID:11971138; IPI with OFP5, OFP1, OFP1, OFP3 PMID:32005401; IPI with IAA12 PMID:32612234; IPI with ZML2 PMID:32612234; 3 more
- AHP3: enables, IPI with ARR9 PMID:10930573; IPI with RR1 PMID:15714319; IPI with ARR9 PMID:16965536; IPI with UniProtKB:Q29PQ8 PMID:16965536; 16 more
- UNE10: enables, IPI with PTAC12 PMID:25944101; IPI with PHYB PMID:31732705; IPI with COP1 PMID:31732705
- EDM2: enables, IPI with WNK8 PMID:20149132; IPI with EML1 PMID:21830950; IPI with EML2 PMID:21830950; IPI with AT1G05970 PMID:28808009; 1 more
- AT3G23090: enables, IPI with COP1 PMID:29087315
- WRKY56: enables, IPI with AT5G08480 PMID:32612234; IPI with AT4G37710 PMID:32612234
- AT5G50230: enables, IPI with HSL1 PMID:32612234; IPI with TIFY8 PMID:32612234
- AT3G11630: enables, IPI with CDSP32 PMID:12084836; IPI with NTRC PMID:16884685
- AT2G34590: enables, IPI with TIFY8 PMID:32612234; IPI with GID1B PMID:32612234
- GLU1: enables, IPI with SHM1 (occurs in mitochondrion) PMID:19223513; IPI with GRF2 PMID:19452453
- TCP3: enables, IPI with IAA15 PMID:32612234; IPI with IAA16 PMID:32612234; IPI with IAA19 PMID:32612234; IPI with IAA20 PMID:32612234; 31 more
- EMB2773: enables, IPI with AT5G51340 PMID:28137757
- BBX32: enables, IPI with BBX21 PMID:21632973; IPI with CO PMID:21798944; IPI with BBX13 PMID:21798944; IPI with COL3 PMID:27999181; 3 more
- PUB24: enables, IPI with STOP1 PMID:41137458
- AT2G39260: enables, IPI with LBA1 PMID:32086363
- RAN2: enables, IPI with PHIP1 PMID:18621982; IPI with AT5G53480 PMID:23582042; IPI with RANBP1 PMID:9025305
- RABG3B: enables, IPI with EMB2754 PMID:29463724
- EXO70E1: enables, IPI with RIN4 PMID:31548257; IPI with AT1G18740 PMID:35249253
- NOF1: enables, IPI with EMB2777 (occurs in nucleus) PMID:27792779; IPI with EMB2777 PMID:27792779
- DWA2: enables, IPI with DWA1 PMID:20525848; IPI with DDB1A PMID:20525848; IPI with ABI5 PMID:20525848
- BRIZ2: enables, IPI with BRIZ1 PMID:20810661
- AT5G11410: enables, IPI with ZAR1 PMID:30947022; IPI with UniProtKB:Q6VE93 (occurs in plasma membrane) PMID:30947022; IPI with AT2G01210 (occurs in plasma membrane) PMID:30947022
- RSZ21: enables, IPI with FC2 PMID:10593939; IPI with UniProtKB:Q42404 PMID:10593939; IPI with MOS14 PMID:21738492; IPI with RS2Z33 PMID:21738492; 8 more
- RTV1: enables, IPI with XLG2 PMID:22232549; IPI with ITN1 PMID:22664102
- AT4G00390: enables, IPI with HMG PMID:28650476
- AGF1: enables, IPI with SOB3 PMID:24218605; IPI with ESC PMID:24218605
- BBX17: enables, IPI with NF-YC8 PMID:28650476
- PRX52: enables, IPI with GRF2 PMID:19452453
- NFXL1: enables, IPI with MAC5B PMID:28650476
- RAD51D: enables, IPI with LINC2 PMID:37335899
- ROPGEF4: enables, IPI with RAC10 PMID:22500990; IPI with RAC10 PMID:22908257; IPI with THE1 PMID:28646554; IPI with RAC10 PMID:30069009
- RACK1B_AT: enables, IPI with SPCH PMID:32612234
- ARF10: enables, IPI with IAA31 PMID:32612234
- PP2-A11: enables, IPI with AT5G42190 PMID:23166809; IPI with EBF1 PMID:32612234
- SWEET11: enables, IPI with SWEET12 PMID:24027245; IPI with SWEET3 PMID:24027245; IPI with SWEET17 PMID:24027245; IPI with SWEET1 PMID:24027245; 7 more
- CEST: enables, IPI with ycf3 PMID:20807881
- FIS1B: enables, IPI with PEX11D PMID:20179140; IPI with PEX11E PMID:20179140; IPI with PEX11A PMID:20179140; IPI with PEX11C PMID:20179140; 1 more
- AT2G01710 (Chaperone DnaJ-domain superfamily protein): enables, IPI with SUVH3 PMID:30523112; IPI with SUVH3, SUVH1 PMID:30523112; IPI with SUVH1 PMID:30523112
- AT1G76110: enables, IPI with AT1G55650 PMID:28650476
- PIL5 (phytochrome interacting factor 3-like 5): enables, IPI with PHYB PMID:15448264; IPI with PHYB PMID:15486102; IPI with RGL2 PMID:20093430; IPI with RGA1 PMID:20093430; 8 more
- AT1G14650: enables, IPI with AT1G49590, emb1220 PMID:40344190
- BI1: enables, IPI with CAM7 PMID:17142482; IPI with CB5-B (occurs in perinuclear region of cytoplasm; occurs in endoplasmic reticulum) PMID:19054355; IPI with CB5-A PMID:19054355
- DMS11: enables, IPI with DMS3 PMID:22560611; IPI with CRH1 PMID:24465213; IPI with CRT1 PMID:24465213; IPI with SUVH9 PMID:24465213; 6 more
- CLV2: enables, IPI with CRN PMID:19843317; IPI with CLE26 PMID:20626648; IPI with CLE22 PMID:20626648; IPI with CLE1 PMID:20626648; 8 more
- PHS1: enables, IPI with MPK18 (occurs in cytoplasm) PMID:19392697
- PDE338: enables, IPI with AT5G42310 PMID:30962391; IPI with PrfB3 PMID:30962391
- REP: enables, IPI with ATFP8, ARA7, RAB8C PMID:34592024
- AT4G39630: enables, IPI with AUR3, WYR PMID:32461300
- CER3: enables, IPI with CYP96A4 PMID:38456566; IPI with AT2G37540 PMID:39753959; IPI with AT5G02540 PMID:39753959
- AGL75: enables, IPI with MEE14 PMID:26462908
- ACBP4: enables, IPI with EBP PMID:18836139; IPI with EBP (occurs in nucleus) PMID:18836139; IPI with ckl4 PMID:32612234; IPI with ACBP5 PMID:32612234; 1 more
- SVP: enables, IPI with AP1 PMID:11439126; IPI with AP1 PMID:15805477; IPI with AGL14 PMID:15805477; IPI with AGL15 PMID:15805477; 14 more
- AT4G26670: enables, IPI with AT4G13010 PMID:24248378; IPI with AT3G49560 PMID:34064964
- SPL13A: enables, IPI with RGL2 PMID:32612234; IPI with GAI PMID:32612234
- AT3G18295: enables, IPI with BRX PMID:32612234
- KIPK: enables, IPI with ZWI PMID:10788494; IPI with ZWI PMID:25262228
- AT4G23910: enables, IPI with UAP56a PMID:30700540; IPI with MYB73 PMID:32612234
- AtATG18a: enables, IPI with WRKY33 (occurs in nucleus) PMID:21395886; IPI with HLS1 PMID:37823521
- AT5G58950: enables, IPI with MKK2 PMID:34935273
- AT5G50100: enables, IPI with GAMMA CA2 PMID:28724620
- AT1G01230: enables, IPI with LCB1, LCB2, AT5G42000 PMID:27506241; IPI with AT1G06515 PMID:27923879; IPI with AT2G30942 PMID:27923879
- ERF53: enables, IPI with RGLG2 PMID:22095047; IPI with RGLG1 PMID:22095047; IPI with ERF12 PMID:32612234; IPI with IAA34 PMID:32612234; 2 more
- PRK4: enables, IPI with AT1G34110 PMID:29320478; IPI with AT1G63430 PMID:29320478; IPI with AT1G74360 PMID:29320478; IPI with AT5G48940 PMID:29320478; 9 more
- AGO1: enables, IPI with RefSeq:NP_620100 PMID:17869109; IPI with RefSeq:NP_620484 PMID:17869109; IPI with SDE3 PMID:22940249; IPI with AMP1 PMID:23622241; 4 more
- AT5G14920: enables, IPI with AT1G01910 PMID:21798944
- NF-YC12: enables, IPI with NF-YB4 PMID:28650476; IPI with NF-YB3 PMID:28650476; IPI with NF-YB5 PMID:28650476; IPI with UniProtKB:Q67XJ2 PMID:28650476; 5 more
- IAA31: enables, IPI with IAA16 PMID:21734647; IPI with IAA18 PMID:21734647; IPI with IAA19 PMID:21734647; IPI with IAA5 PMID:21734647; 56 more
- LBD14: enables, IPI with AHG1 PMID:32612234; IPI with MYB54 PMID:32612234
- NDPK1 (nucleoside diphosphate kinase): enables, IPI with CAT2 PMID:14581623; IPI with CAT3 PMID:14581623; IPI with CAT1 PMID:14581623
- AT5G59450: enables, IPI with RGL2 PMID:32612234
- FTA: enables, IPI with ERA1 PMID:15469499
- AT4G25250: enables, IPI with PME3 PMID:28034952
- PYL1: enables, IPI with ABI1 PMID:19407142; IPI with HAB1 PMID:19407142; IPI with ABI1 PMID:19855379; IPI with ABI1 PMID:19874541; 23 more
- NF-YA7: enables, IPI with FRS3 PMID:28650476; IPI with IAA20 PMID:32612234; IPI with KNAT1 PMID:32612234; IPI with IAA9 PMID:32612234; 1 more
- EIN2: enables, IPI with ETP1 PMID:19196655; IPI with ETP2 PMID:19196655; IPI with ETR1 PMID:19769567; IPI with ECIP1 PMID:21631530; 2 more
- RMR1: enables, IPI with AT1G71980 PMID:27706038
- SR45: enables, IPI with SCL33, U1-70K PMID:10593939; IPI with UniProtKB:Q42404 PMID:10593939; IPI with SCL33 PMID:10593939; IPI with UniProtKB:Q42404 PMID:14675452; 3 more
- AT1G25360: enables, IPI with MORF1 PMID:32098170
- AT4G19200 (proline-rich family protein): enables, IPI with CAT3, CAT2 PMID:32859078
- AT3G03990: enables, IPI with AT2G40130 PMID:26546446; IPI with AT2G29970 PMID:26546446; IPI with AT1G07200 PMID:26546446; IPI with MAX2 PMID:27479325; 1 more
- AGL49: enables, IPI with MEE14 PMID:26462908
- MYC4: enables, IPI with JAZ8 PMID:26258305; IPI with TIFY7 PMID:26258305; IPI with JAZ12 PMID:26258305; IPI with JAZ7 PMID:32612234; 10 more
- MPK7: enables, IPI with GRF2 PMID:19452453; IPI with MKK3 PMID:25680457
- AT4G12850: enables, IPI with AT3G11100 PMID:28650476
- CDL1: enables, IPI with BSL1 PMID:21855796; IPI with BSU1 PMID:21855796
- PAKRP1: enables, IPI with KINESIN-12B PMID:15258761; IPI with FU PMID:22709276
- AT3G11130: enables, IPI with AT5G11710 PMID:16905657; IPI with AT1G71410 PMID:28751315
- RPA2: enables, IPI with DML1 PMID:16326925; IPI with RPA1A PMID:20706207; IPI with ASE1 PMID:20706207; IPI with AT3G52630 PMID:20706207; 3 more
- AT4G33040: enables, IPI with AHBP-1B PMID:22207719
- AT5G09460: enables, IPI with CPUORF7 PMID:28650476; IPI with AT1G64625 PMID:28650476; IPI with AT3G21330 PMID:28650476
- CYCD2;1: enables, IPI with CDC2 PMID:11096103; IPI with AT1G08180 PMID:17098811; IPI with CDC2 PMID:17426018; IPI with SPI PMID:20706207; 15 more
- RIN2: enables, IPI with RPM1, RPS2 PMID:16212605; IPI with RPM1 PMID:16212605
- AT5G41670: enables, IPI with ATHM2 PMID:26941195
- AT5G02160: enables, IPI with VAR1 PMID:29720990
- SCL33: enables, IPI with U1-70K PMID:10593939; IPI with FC2 PMID:10593939; IPI with UniProtKB:Q42404 PMID:10593939; IPI with SR45 PMID:10593939; 2 more
- TOM40: enables, IPI with TOC64-V PMID:17981999; IPI with AT2G19080 PMID:17981999; IPI with TOM20-4 PMID:17981999; IPI with AT4G39690 PMID:26898467
- HCT: enables, IPI with CYP98A3 PMID:23175744
- AT5G52010: enables, IPI with PTAC12 PMID:40170352
- AGL21: enables, IPI with AGL16 PMID:15805477; IPI with AGL19 PMID:15805477; IPI with AGL24 PMID:15805477; IPI with SHP1 PMID:15805477; 22 more
- bZIP1: enables, IPI with BZO2H3 PMID:16709202; IPI with bZIP44 PMID:16709202; IPI with BZO2H1 PMID:16709202; IPI with GBF6 PMID:16709202; 7 more
- D6PKL2: enables, IPI with PDK1 PMID:16973627; IPI with PDK1 PMID:21798944
- AT3G28690: enables, IPI with SD1-29 PMID:31922267; IPI with BAM1 (occurs in plasma membrane) PMID:34935965; IPI with BAM3 (occurs in plasma membrane) PMID:34935965; IPI with AT2G23950 (occurs in plasma membrane) PMID:34935965; 2 more
- LARP1a: enables, IPI with XRN4 PMID:24332370
- DOT1: enables, IPI with PHR1 PMID:41388710
- MED8 (mediator subunit 8): enables, IPI with HAC1, HAC5 PMID:33325122
- AHBP-1B: enables, IPI with NPR1 PMID:10659709; IPI with UniProtKB:Q8L9W4 PMID:10662863; IPI with UniProtKB:Q8L9W4 PMID:11442055; IPI with NPR1 PMID:12084833; 29 more
- AT4G31200: enables, IPI with DRT111 PMID:36282917; IPI with PHYB PMID:36282917; IPI with RRC1 PMID:36282917
- AT1G32930 (Galactosyltransferase family protein): enables, IPI with AT1G08280 PMID:24693939
- RIP3 (ROP interactive partner 4): enables, IPI with KINESIN-13A PMID:24280391
- GAPC2: enables, IPI with AT2G17990 PMID:29378957; IPI with NF-YC10 PMID:32651385
- AT1G72290: enables, IPI with RD21A PMID:26016527; IPI with RD21A PMID:26160583; IPI with RD21B PMID:26160583; IPI with AT3G19390 PMID:26160583
- SAE2: enables, IPI with SAE1A PMID:23482370; IPI with SAE1B PMID:23482370
- TRX2: enables, IPI with BUD2 PMID:32612234
- AT3G48510 (AtIII18x5-like protein): enables, IPI with AGD2 PMID:38652698
- AT2G07734 (Alpha-L RNA-binding motif/Ribosomal protein S4 family protein): enables, IPI with GRF2 PMID:19452453
- CPK21: enables, IPI with OZS1 PMID:20385816
- XXT3: enables, IPI with XT2 PMID:22665445
- RAD52-1: enables, IPI with ATWHY2 PMID:22762281
- CAK4: enables, IPI with UVH6 PMID:20706207; IPI with PRS2 PMID:20706207; IPI with PAB8 PMID:20706207; IPI with AT1G51650 PMID:20706207; 14 more
- AT4G02450: enables, IPI with UniProtKB:Q0Q0I7 PMID:18833289; IPI with UniProtKB:F4JFN3 PMID:20493581; IPI with CR88 PMID:20493581; IPI with SHD PMID:20493581
- PTAC7: enables, IPI with PTAC12 PMID:23082802; IPI with PDE312 PMID:23082802; IPI with PTAC14 PMID:23082802; IPI with FLN1 PMID:23082802; 1 more
- CYP96A4: enables, IPI with CER1, CER3 PMID:38456566
- CPN60B: enables, IPI with GRF2 PMID:19452453
- PSKR2: enables, IPI with AT2G16250 (occurs in nuclear membrane) PMID:24833385; IPI with AT5G45780 PMID:29320478; IPI with AT5G63710 PMID:29320478; IPI with AT1G72460 PMID:29320478; 7 more
- MPK1: enables, IPI with MKK3 PMID:19513235; IPI with MKK3 PMID:25680457; IPI with RBK1 PMID:28710770; IPI with MYB73 PMID:32612234; 4 more
- AT1G32700: enables, IPI with ARIA PMID:28650476
- AT1G22882: enables, IPI with AT1G71360 PMID:25217773; IPI with AT4G23950 PMID:25217773; IPI with AT5G44920 PMID:25217773; IPI with WIP1 PMID:25217773; 2 more
- AT5G10650 (RING/U-box superfamily protein): enables, IPI with AT3G22160 PMID:30573672
- AT2G28060: enables, IPI with KIN11 PMID:15803412; IPI with KIN10 PMID:15803412; IPI with SNF4 PMID:15803412; IPI with SNF4 (occurs in nucleus; occurs in cytoplasm) PMID:17028154; 5 more
- RCD1 (WWE protein-protein interaction domain protein family): enables, IPI with STO PMID:11018516; IPI with SOS1 PMID:17023541; IPI with AS1 PMID:19548978; IPI with DREB2A PMID:19548978; 4 more
- AT1G55650: enables, IPI with AT3G13350 PMID:28650476; IPI with AT1G76110 PMID:28650476
- AT1G16705: enables, IPI with AT2G45820 PMID:32612234; IPI with TIFY8 PMID:32612234
- AT1G21780 (BTB/POZ domain-containing protein): enables, IPI with CUL3 PMID:15659098; IPI with CUL3B PMID:15749712; IPI with CUL3 PMID:15749712; IPI with CUL3 PMID:15772280
- PP2-A14: enables, IPI with AT5G42190 PMID:12795696; IPI with AT5G42190 PMID:21798944
- STN1: enables, IPI with CTC1 PMID:19854131
- SK2: enables, IPI with BRX PMID:32612234
- AT1G34110: enables, IPI with SERK1 PMID:27229311; IPI with PRK4 PMID:29320478; IPI with RLK902 PMID:29320478
- BLH3: enables, IPI with KNAT3 PMID:15781858; IPI with STM (occurs in nucleus) PMID:15781858; IPI with STM (occurs in nucleus) PMID:16513846; IPI with KNAT3 PMID:28650476
- HDA3: enables, IPI with DNMT2 PMID:20331964; IPI with AT4G26630 PMID:25387881
- FTSZ1-1: enables, IPI with FTSZ2-1 PMID:16146521; IPI with FTSZ1-1 PMID:16146521; IPI with ARC6 (occurs in chloroplast) PMID:16146521; IPI with FTSZ2-2 (occurs in chloroplast) PMID:16146521; 5 more
- MKS1: enables, IPI with WRKY25, WRKY33 PMID:15990873; IPI with WRKY25 PMID:15990873; IPI with MPK4 PMID:15990873; IPI with WRKY33 PMID:15990873; 5 more
- SUN2: enables, IPI with SUN2 PMID:19807882; IPI with SUN1 PMID:19807882; IPI with WIP1 PMID:22270916; IPI with WIP3 PMID:22270916; 15 more
- AT3G63480: enables, IPI with WIP1, WIP2 PMID:25330379; IPI with WIP1 PMID:25330379; IPI with WIP2 PMID:25330379
- VRN2: enables, IPI with CLF PMID:15456723; IPI with SWN PMID:15456723; IPI with CLF PMID:16983073; IPI with VIN3 PMID:16983073; 3 more
- FKD1: enables, IPI with SFC PMID:19363154; IPI with CVP2 PMID:19363154
- PLA2-ALPHA: enables, IPI with MYB30 PMID:20696912
- MBD5: enables, IPI with MBD6 PMID:18211904; IPI with AT5G37380 PMID:37662299; IPI with MBD6 PMID:37662299
- FCA: enables, IPI with AT5G01675 PMID:31032401; IPI with AT1G55170, AT3G14750 PMID:31043738
- FAC1: enables, IPI with WOL PMID:18642946
- AT3G59250: enables, IPI with SK4 PMID:23166809; IPI with SK3 PMID:23166809; IPI with AT5G42190 PMID:23166809
- AT2G25650: enables, IPI with AHBP-1B PMID:21798944; IPI with AHBP-1B PMID:28650476; IPI with HMG PMID:28650476; IPI with SWI3B PMID:28650476; 4 more
- MIF3: enables, IPI with HB21 PMID:21059647; IPI with HB23 PMID:21059647; IPI with HB27 PMID:21059647; IPI with HB33 PMID:21059647; 4 more
- AT3G10350: enables, IPI with SECE1 PMID:34021351
- AT2G04235: enables, IPI with AT1G69400 PMID:38170753; IPI with TTN9, AT3G27520 PMID:41203881
- MFDX1: enables, IPI with HSL1 PMID:32612234
- BSH: enables, IPI with SWI3A, FCA PMID:12140326
- NTF2A: enables, IPI with RAN-1 PMID:16428596
- AT1G27300: enables, IPI with ATBET12 PMID:21798944
- HGL1: enables, IPI with FER PMID:36053485
- AT1G08710 (F-box family protein): enables, IPI with ADA2B PMID:33360542
- PSB29: enables, IPI with GP ALPHA 1 PMID:16582010; IPI with HCF106 PMID:27744298
- AT5G39850: enables, IPI with EIF3E PMID:19704582
- IAA11: enables, IPI with IAA28 PMID:21245844; IPI with IAA16 PMID:21734647; IPI with IAA19 PMID:21734647; IPI with ATAUX2-11 PMID:21734647; 48 more
- MED6: enables, IPI with AT3G01435 PMID:17560376; IPI with MED19A PMID:17560376; IPI with AT5G03220 PMID:17560376; IPI with SWP PMID:17560376; 3 more
- AT2G26490: enables, IPI with TCP4 PMID:27468890
- SAR1B: enables, IPI with BZIP28 PMID:22335396
- SPC98: enables, IPI with AT5G17410 PMID:19509058; IPI with GIP2 PMID:22404201; IPI with GIP1 PMID:22404201; IPI with GIP2 PMID:22427335; 1 more
- PDH-E1 BETA: enables, IPI with GID1B PMID:32612234
- ZIM: enables, IPI with ZML1 PMID:28650476; IPI with ZML2 PMID:28650476; IPI with FRS3 PMID:28650476; IPI with UniProtKB:F4JL11 PMID:32612234; 8 more
- DDL: enables, IPI with DCL1 PMID:18632581; IPI with MYC2 PMID:28650476; IPI with MYC2 PMID:32612234; IPI with TTL PMID:32612234
- UFD1: enables, IPI with PI4K GAMMA 4 PMID:17880284; IPI with rbcL PMID:35417702; IPI with atpB PMID:35417702
- KAT1: enables, IPI with KAT2 PMID:11042178; IPI with KT2/3 PMID:12034902; IPI with KT2/3 PMID:15299147; IPI with KAT2 PMID:17085433; 3 more
- CDT1A: enables, IPI with CDC6 PMID:15316110; IPI with ARC6 PMID:15928083; IPI with ABAP1 PMID:18818695; IPI with TIL1 PMID:22773747
- WIT1: enables, IPI with WIP1 PMID:18591351; IPI with WIP2 PMID:18591351; IPI with RANGAP1 PMID:18591351; IPI with WPP2 PMID:19617588; 8 more
- AT1G27461: enables, IPI with AGD2 PMID:38652698
- PAL2: enables, IPI with AT1G15670 PMID:24363316; IPI with AT1G80440 PMID:24363316; IPI with AT3G59940 PMID:24363316
- AT2G02780: enables, IPI with AT4G39270 PMID:29320478; IPI with AT1G12460 PMID:29320478; IPI with FEI1 PMID:29320478; IPI with FEI2 PMID:29320478; 21 more
- SPDS3: enables, IPI with SPDS2 PMID:12368503; IPI with SPDS1 PMID:12368503
- AT1G24040: enables, IPI with AT2G38250 PMID:28650476
- ccmFN1: enables, IPI with ccmFN2 PMID:18644794; IPI with CCMH PMID:18644794
- MEE44: enables, IPI with KAI2 PMID:32612234
- PIP3: enables, IPI with PIP1;4 (occurs in nuclear membrane) PMID:21798944; IPI with PIP1;5 (occurs in nuclear membrane) PMID:21798944; IPI with VAP27-1 PMID:21798944; IPI with PIP1;4 (occurs in nuclear membrane) PMID:24833385; 3 more
- ACD11: enables, IPI with BPA1 PMID:18845362
- CCR1: enables, IPI with SUVH4 PMID:41109507
- AtCDC48B: enables, IPI with UniProtKB:P03583 PMID:23027663
- CYCD4;1: enables, IPI with ICK5 PMID:11449057; IPI with CDC2 PMID:12857813; IPI with CDKB2;1 PMID:12857813; IPI with CDC2 PMID:17426018; 4 more
- FSD3: enables, IPI with FSD2 (occurs in chloroplast nucleoid) PMID:18996978; IPI with MRL7 PMID:24132784
- MTA: enables, IPI with FIP37 (occurs in nucleus) PMID:18505803; IPI with EMB1691 PMID:28503769; IPI with FIP37 PMID:28503769
- AT5G20810: enables, IPI with CAM7 PMID:17360592; IPI with CAM6 PMID:17360592; IPI with CAM9 PMID:17360592
- POK: enables, IPI with HIT1 PMID:21398432; IPI with AT4G02030 PMID:24757006
- TIFY10B: enables, IPI with MYC2 PMID:19309455; IPI with NINJA PMID:20360743; IPI with UniProtKB:Q6VE93 PMID:24204266; IPI with MYC2 PMID:28650476; 9 more
- WRKY64: enables, IPI with WRKY38 PMID:32612234
- WRKY33: enables, IPI with MKS1 PMID:15990873; IPI with MPK4 PMID:18650934; IPI with MKS1 PMID:18650934; IPI with MKS1 PMID:21203436; 4 more
- TCP5: enables, IPI with AT1G35490 PMID:28650476; IPI with EMB1135 PMID:28650476; IPI with AT5G26749 PMID:28650476; IPI with PHV PMID:28650476; 4 more
- RAN-1 (RAS-related nuclear protein-1): enables, IPI with XPO1A PMID:10652141; IPI with HST PMID:12620976; IPI with NTF2B PMID:16428596; IPI with NTF2A PMID:16428596; 5 more
- VPS24.1: enables, IPI with SKD1 PMID:20663085
- AT1G67800: enables, IPI with PP2CA PMID:27577789
- TT4: enables, IPI with TT5 PMID:10536025; IPI with DFR PMID:10536025; IPI with FLS1 PMID:18467451; IPI with DFR PMID:21669202; 2 more
- IYO: enables, IPI with QQT2 PMID:31334862
- KRP2 (KIP-related protein 2): enables, IPI with CDC2 PMID:10758489; IPI with CDC2 PMID:11449057; IPI with ACLA-3 PMID:20706207; IPI with DECOY PMID:20706207; 28 more
- SK11: enables, IPI with AT1G76920 PMID:12169662; IPI with UFO PMID:12169662; IPI with AUF1 PMID:12169662; IPI with EBF1 PMID:12169662; 8 more
- AT4G37110: enables, IPI with CHR1 PMID:41203935
- WRKY27: enables, IPI with GRF2 PMID:19452453
- ELF3: enables, IPI with PHYA PMID:11402161; IPI with ELF4 PMID:21753751
- MYB114: enables, IPI with TT8 PMID:15361138; IPI with TT8 PMID:28650476
- PYL13: enables, IPI with HAI2 PMID:22829320; IPI with HAI3 PMID:22829320; IPI with ABI1 PMID:24165892; IPI with PP2CA PMID:24165892; 7 more
- AT1G26520: enables, IPI with MAP1A PMID:37965006
- MPPBETA: enables, IPI with JAZ5 PMID:32612234
- MOS4: enables, IPI with CDC5 PMID:17575050; IPI with CDC5 PMID:19629177
- ABCG12: enables, IPI with ABCG11 PMID:20870961
- RHA2B: enables, IPI with NAC019 PMID:12646039
- NAC060: enables, IPI with ABI5 PMID:32314488
- MKK3: enables, IPI with MPK1 PMID:19513235; IPI with MPK1 PMID:25680457; IPI with MPK2 PMID:25680457; IPI with MPK7 PMID:25680457; 8 more
- psbC: enables, IPI with AT5G07020 PMID:25846821
- AT2G25610 (ATPase, F0/V0 complex, subunit C protein): enables, IPI with APD2 PMID:22897245
- AGL83: enables, IPI with AGL54 PMID:15805477; IPI with AGL54 PMID:28650476
- RABA1d: enables, IPI with AT4G17720 PMID:21798944; IPI with AT4G17720 PMID:32612234
- MKK9 (MAP kinase kinase 9): enables, IPI with MPK12 PMID:19000167; IPI with MPK10 PMID:19513235; IPI with MPK20 PMID:19513235
- ECIP1: enables, IPI with ETR2 PMID:21631530; IPI with EIN2 PMID:21631530; IPI with EIN4 PMID:21631530; IPI with EIF4A1 PMID:29084871
- AT3G57750: enables, IPI with ZAR1 PMID:26355215; IPI with ZAR1 PMID:28499073; IPI with ZAR1 PMID:28652264; IPI with AT5G25440 (occurs in plasma membrane) PMID:30947022
- ERF7: enables, IPI with CIPK15 PMID:15994908
- ATMRK1: enables, IPI with CPK28 PMID:39449177
- SSP: enables, IPI with YDA PMID:28821747
- AT3G15920: enables, IPI with RHA1 PMID:21899678; IPI with ARA7 PMID:27288222
- LTL1: enables, IPI with AT2G17740 PMID:28107777; IPI with AT2G17740 (occurs in endomembrane system) PMID:28107777

Identifier: GO:0005515
Synonyms: protein amino acid binding
Parent terms: is a binding
Child terms with annotated genes: SNARE binding (74); signaling receptor binding (118); calmodulin binding (188); profilin binding (2); cytoskeletal protein binding (357); transcription factor binding (44); phytochrome binding (4); enzyme binding (368); protein domain specific binding (98); clathrin binding (46); cyclin binding (2); GTP-dependent protein binding (3); heat shock protein binding (43); translation initiation factor binding (16); ubiquitin-like protein binding (90); GTPase activating protein binding (1); histone binding (98); identical protein binding (444); proteoglycan binding (1); phosphatidylinositol 3-kinase binding (2); S100 protein binding (1); dynein intermediate chain binding (3); virion binding (1); protein dimerization activity (722); calcium-dependent protein binding (1); protein kinase A binding (5); protein-folding chaperone binding (52); phosphoprotein binding (18); misfolded protein binding (3); translation elongation factor binding (3); preprotein binding (3); cullin family protein binding (28); modification-dependent protein binding (28)
